# Moebius syndrome

Organism: Homo sapiens
Source: Orphanet rare diseases and associated genes

A very rare congenital cranial dysinnervation disorder characterized by unilateral or bilateral non progressive congenital facial palsy (VII cranial nerve) with impairments of ocular abduction (VI cranial nerve). It can also be associated with other cranial nerves palsies, orofacial anomalies and limb defects.

Associated genes (2):
- PLXND1 (plexin D1): disease-causing germline mutation(s), PMID:26068067
- REV3L (REV3 like, DNA directed polymerase zeta catalytic subunit): disease-causing germline mutation(s), PMID:26068067

Identifier: ORPHA:570
Parent terms: is a Congenital cranial dysinnervation disorder; is a Branchial arch or oral-acral syndrome; is a Paralytic facial malformation; is a Multiple congenital anomalies/dysmorphic syndrome-intellectual disability; is a Genetic multiple congenital anomalies/dysmorphic syndrome-intellectual disability; is a Syndromic genetic disorder with strabismus; is a Genetic branchial arch or oral-acral syndrome; is a Syndromic disorder with strabismus
